Organism: Mus musculus
Source: TransmiR v3, ChIP-seq

Level 1: binding at a predicted promoter (1):
- mmu-mir-101c

Transcription factor: Ncl (nucleolin multifunctional protein)
